regulation of inhibitory synapse assembly
Sus scrofa, Gene Ontology annotations

Any process that modulates the frequency, rate or extent of inhibitory synapse assembly.

Identifier: GO:1905702
Synonyms: regulation of inhibitory synapse formation
Parent terms: is a regulation of synapse assembly
Regulates: regulates inhibitory synapse assembly
Child terms with annotated genes: negative regulation of inhibitory synapse assembly (1); positive regulation of inhibitory synapse assembly (2)
Aspect: biological process
Evidence codes: IEA electronic annotation

Genes annotated directly (1):
- LHFPL4 (LHFPL tetraspan subfamily member 4): involved in, IEA

Further genes annotated to more specific terms (3):
CBLN1 SEMA4A SEMA4D
